Organism: Homo sapiens
Source: ChEA3 tissue library, osteoblast
Content: genes co-expressed with the factor in samples of this tissue

Co-expressed genes (300):
ANPEP, NDRG1, STK35, ERO1A, MMP19, TREM1, DLX4, PCOLCE2, CA9, PFKFB3, IL13RA2, OFD1P5Y, ISM2, CREG2, SLC6A4, PTPRH, DLK1, HILPDA, RET, NTS, OR1J4, SLC2A5, RP11-441M10.1, SLAMF9, ALK,
SPAG4, CDA, LCE3D, ZP1, F3, C2orf72, RP1-229K20.5, PFKFB4, IL33, DLX3, KISS1R, LHB, FGL2, ADPRHL1, ATG9B, IGLON5, MMP10, CTB-60B18.17, KCNA7, CTB-60B18.15, TSKS, KCTD11, PDE4C, IGSF9B, SPINT4,
NTF4, EEF1A2, ENO2, CH17-13I23.2, GFRA2, TPBGL, TIMP3, MXI1, HLA-J, KRT33B, PPP1R3G, PLAT, RP11-155G14.5, CTB-60B18.6, FAM13A, CASKIN1, MUC13, LINC03040, GPR146, PTPN22, NMNAT2, DHRS9, IGFBP3, TEK, RP11-491H9.4,
CAMKK1, NPTX1, ADSS1, ATP1A3, RPL17P50, HMOX1, BNIP3, RP11-432I13.6, OR1J2, ADRA2B, MCHR1, GPER1, RHCG, RIMKLA, COL22A1, CRLF1, FRMPD4, SLC16A1, CGB3, CTB-60B18.10, CFAP20DC, COXFA4L2, ANGPTL4, PPP1R14C, FIBCD1,
ACOT11, EIF4EP4, MTND2P19, EFNA3, HLA-G, APLN, GPI, SYT7, GYS1, GBE1, SRD5A3, ZBTB8OSP1, ALDOC, AGPAT4, ALOX15B, CGB2, OR1Q1, FAM162A, PGF, STC1, IFNE, OR4D6, ASCL2, S100B, BNIP3L,
WFIKKN1, SLCO4A1, CA12, C10orf90, PLOD2, KRT18P56, DNASE1L3, LXN, MT3, PLA2G2A, LLPHP1, RP11-686N4.1, TSPY2, AC008694.3, ITPR1, SDAD1P4, LRRC8C, HSD3B7, BICDL2, CTB-60B18.22, ELFN2, RP11-474D14.2, LRRC10B, ADGRL4, CNOT8,
AKR7A2P1, PRDM1, PTGS1, CRACR2B, FGF11, PRELP, AQP10, GABBR2, ALKBH5, SLC6A8, PGK1, SERPINE1, NIM1K, DAW1, GGT1, RP11-304F15.5, POFUT4, DEPP1, IPMK, ADTRP, GJC2, EGLN1, PAICSP6, SYTL3, ENKUR,
BMP6, FAM43B, CTAGE6, PKP3, CD55, TCAF2P1, STAC, MTND1P34, KCNC4, TAF9B, ICAM5, CCT6P4, PAQR9, SYNPO, CLDN14, RAB20, PLIN2, ESR2, NT5E, OSCAR, VKORC1, ESYT3, DUX4L16, ARFGEF3, ALG1L2,
ERGIC1, GRB14, FGFR1, LY6K, P4HA1, SEMA4B, GLYATL2, ERRFI1, BRD7P6, CGB7, STAC2, SLC38A5, CDON, MNMIP1, CGB8, DDX41, SYNGR3, RAB40A, HTR6, KRT8P43, NBL1, GPAM, APOA4, PODXL, PDK1,
RP11-1G11.2, TSKU, HTR5A, GRIN1, ZNF474, RGS20, ADAM1A, CPA6, C12orf56, MZB1, B3GNT4, AC008264.4, CFAP96, MORF4L1P7, GLYATL1, VWA1, RP11-61L23.2, GNRH1, MCF2L, LCN1, ZMYND8, LOX, VEGFA, TAS1R1, ECEL1,
AC005189.6, ZNF680P1, RP11-77P16.3, SRGAP1, MGAT5, NDNF, LMO4, SMIM10L2A, SLC2A13, FGF2, BTG1, ANKRD37, SLC2A1, KDM3A, TCAF2, DIO3, ELL2, RP11-618M23.1, TPD52, ZPLD1, HK2, PRKY, ASPH, APH1B, TFR2,
SLC5A3, FRG2HP, NEUROD4, RP11-335E14.1, AKR7A3, MYOM3, RP11-903H12.5, PYGM, OLFM1, ISLR, NXPH4, RPSAP52, NLRP3P1, OR10W1, CCNG2, ZSWIM5, RAB40C, ACKR3, KAT6B, B4GALT4, RP11-249L12.1, IGKV1D-37, MTCO1P7, SLC9B1P1, TRAV15

Transcription factor: ZNF395 (zinc finger protein 395)
